# Axial nerve cord

Organism: Homo sapiens
Source: Harmonizome dataset TISSUES Text-mining Tissue Protein Expression Evidence Scores 2025
Set type: cell type or tissue
Association: protein-tissue associations from automated text-mining of biomedical literature
Measurement: association by text-mining

Six main nerve centers lie in the arm of an octopus and are responsible for the performance of these sets of muscles. The axial nerve cord is by far the most important motor and integrative center of the arm. (BRENDA Tissue and Enzyme Source Ontology, BTO_0005934)

Genes (93):
- PCDH11X (protocadherin 11 X-linked)
- CPTP (ceramide-1-phosphate transfer protein)
- RECK (reversion inducing cysteine rich protein with kazal motifs)
- ZNF397 (zinc finger protein 397)
- DSCAM (DS cell adhesion molecule)
- MYF5 (myogenic factor 5)
- TMEM35A (transmembrane protein 35A)
- ADAR (adenosine deaminase RNA specific)
- SH2D3C (SH2 domain containing 3C)
- DYNC1H1 (dynein cytoplasmic 1 heavy chain 1)
- ATP1B1 (ATPase Na+/K+ transporting subunit beta 1)
- ARHGAP23 (Rho GTPase activating protein 23)
- DACH1 (dachshund family transcription factor 1)
- LRCH1 (leucine rich repeats and calponin homology domain containing 1)
- LHX3 (LIM homeobox 3)
- IL32 (interleukin 32)
- MYOD1 (myogenic differentiation 1)
- CRB1 (crumbs cell polarity complex component 1)
- RRH (retinal pigment epithelium-derived rhodopsin homolog)
- CD300C (CD300c molecule)
- PAX2 (paired box 2)
- ACHE (acetylcholinesterase (Yt blood group))
- DACH2 (dachshund family transcription factor 2)
- DMBX1 (diencephalon/mesencephalon homeobox 1)
- ARHGAP21 (Rho GTPase activating protein 21)
- NENF (neudesin neurotrophic factor)
- RHOD (ras homolog family member D)
- PRDM12 (PR/SET domain 12)
- ELAVL1 (ELAV like RNA binding protein 1)
- SHFL (shiftless antiviral inhibitor of ribosomal frameshifting)
- DSCAML1 (DS cell adhesion molecule like 1)
- ZBTB18 (zinc finger and BTB domain containing 18)
- ERLEC1 (endoplasmic reticulum lectin 1)
- GRIK5 (glutamate ionotropic receptor kainate type subunit 5)
- SLC25A37 (solute carrier family 25 member 37)
- HLA-C (major histocompatibility complex, class I, C)
- CRB2 (crumbs cell polarity complex component 2)
- PAX3 (paired box 3)
- ADI1 (acireductone dioxygenase 1)
- MYF6 (myogenic factor 6)
- CPEB2 (cytoplasmic polyadenylation element binding protein 2)
- CDH8 (cadherin 8)
- TRAK1 (trafficking kinesin protein 1)
- CPEB3 (cytoplasmic polyadenylation element binding protein 3)
- LZTR1 (leucine zipper like post translational regulator 1)
- OPN3 (opsin 3)
- NHLRC1 (NHL repeat containing E3 ubiquitin protein ligase 1)
- CPEB4 (cytoplasmic polyadenylation element binding protein 4)
- PCDH8 (protocadherin 8)
- PSPC1 (paraspeckle component 1)
- LINS1 (lines homolog 1)
- SIX4 (SIX homeobox 4)
- SLC25A3 (solute carrier family 25 member 3)
- APBB1 (amyloid beta precursor protein binding family B member 1)
- CELF2 (CUGBP Elav-like family member 2)
- FANCG (FA complementation group G)
- HOXB1 (homeobox B1)
- PCDH10 (protocadherin 10)
- TMTC1 (transmembrane O-mannosyltransferase targeting cadherins 1)
- HOMER3 (homer scaffold protein 3)
- GRIK4 (glutamate ionotropic receptor kainate type subunit 4)
- STARD13 (StAR related lipid transfer domain containing 13)
- HOMER2 (homer scaffold protein 2)
- BCL2L11 (BCL2 like 11)
- TFDP3 (transcription factor Dp family member 3)
- CHD8 (chromodomain helicase DNA binding protein 8)
- ADA (adenosine deaminase)
- ZFPM1 (zinc finger protein, FOG family member 1)
- ZP2 (zona pellucida glycoprotein 2)
- CPEB1 (cytoplasmic polyadenylation element binding protein 1)
- MCF2 (MCF.2 cell line derived transforming sequence)
- ARHGAP35 (Rho GTPase activating protein 35)
- HOXB7 (homeobox B7)
- PITX1 (paired like homeodomain 1)
- ANLN (anillin, actin binding protein)
- ARR3 (arrestin 3)
- PARD3 (par-3 family cell polarity regulator)
- PAX7 (paired box 7)
- MAPT (microtubule associated protein tau)
- SGPL1 (sphingosine-1-phosphate lyase 1)
- CDH17 (cadherin 17)
- MDFIC (MyoD family inhibitor domain containing)
- ASIC2 (acid sensing ion channel subunit 2)
- MYH14 (myosin heavy chain 14)
- EN1 (engrailed homeobox 1)
- NMU (neuromedin U)
- TCF21 (transcription factor 21)
- SIX3 (SIX homeobox 3)
- MYOG (myogenin)
- TBL1X (transducin beta like 1 X-linked)
- ZIC1 (Zic family zinc finger 1)
- SMC3 (structural maintenance of chromosomes 3)
- KCNB1 (potassium voltage-gated channel subfamily B member 1)

Link: http://purl.obolibrary.org/obo/BTO_0005934
